lymph gland posterior signaling center cell
Drosophila melanogaster, FlyBase phenotype annotations (phenotypic class, or the anatomical structure affected)

Specialized signaling cell that is found in the posterior signaling center of the larval lymph node and regulates the differentiation of prohemocytes into plasmatocytes, crystal cells and lamellocytes (Krzemien et al., 2007; Mandal et al., 2007).

Identifier: FBbt:00052179
Synonyms: lymph gland PSC cell
Parent terms: is a somatic cell; part of posterior signaling center of lymph gland primary lobe

Genes whose perturbation gives this phenotype (1):
- C1GalTA (Core 1 Galactosyltransferase A): C1GalTA<EY13370> PMID:25779703
